Set: A549
Species: Homo sapiens
Database: Enrichr library DepMap CRISPR GeneDependency CellLines 2023
Set type: genes whose CRISPR knockout reduces the fitness of a cancer cell line
Resource: https://depmap.org/

Genes (346):
AARS2, ABHD11, ADAT3, ADRM1, AGAP9, AHCYL1, AIFM1, ALDOC, ANKRD49, AP1M1, ARHGEF7, ARPP19, ATAD3A, ATP23, ATP5MC1, ATP5ME, ATP5PF, ATP5PO, ATXN10, AURKAIP1, BAP1, BARD1, BCAP31, BLTP2, BPNT1,
BRCA2, CA5A, CACNB3, CARM1, CCDC137, CCDC25, CCDC43, CCND3, CDCA3, CDK6, CEACAM6, CENPF, CENPP, CEP131, CHCHD3, CIP2A, CKS2, CLK2, COG4, COP1, CORO6, COX6B1, COX6C, COXFA4, CPAMD8,
CRK, CSDE1, CXXC1, CYP2A13, DDA1, DDN, DDX1, DET1, DLG5, DNAJC19, DOCK5, DPY19L2, DVL1, DYNLT1, EEF1A1, EIF5AL1, ELF2, ELMOD3, EPOP, ERBB2, ERBB3, FARS2, FASN, FBLIM1, FBXL6,
FCGR1A, FERMT2, FFAR2, FKBP1A, FOXA2, FOXO3, GATAD2A, GCN1, GET1, GFM1, GLMN, GOLGA6B, GOLGA8M, GOLGA8R, GPATCH1, H1-2, HAP1, HAPSTR1, HEATR3, HEATR5B, HEMK2, HIKESHI, HNF1B, HSD17B10, HSF1,
HSPA14, HUS1, ICE2, IFNL3, IGF1R, IGF2BP2, INHBE, INTS4, IQGAP3, ISYNA1, ITGAV, ITGB5, KATNB1, KIAA1143, KIAA2013, KIF18B, KLF10, KLHL11, KMT2B, KMT2D, KRAS, KRT33A, KRTAP10-9, KRTAP4-3, KRTAP5-1,
LAMTOR4, LARP4, LARS2, LCE1F, LCE2C, LGALS9, LMNA, LPA, LRFN1, LRRC37B, LSM14A, MAPRE1, MBTD1, MBTPS2, MCMBP, MDM2, MDM4, MED19, METTL1, METTL15, METTL17, MICOS10, MIMS1, MIOS, MKI67,
MKRN1, MLX, MPV17L2, MRM2, MRPL14, MRPL15, MRPL16, MRPL23, MRPL28, MRPL47, MRPL50, MRPL54, MRPL58, MRPL9, MRPS18B, MRPS2, MRPS25, MRPS27, MRPS30, MRPS31, MRPS35, MRPS6, MRPS7, MRPS9, MTRF1L,
MTX2, MYG1, MYSM1, NASP, NCOA4, NCOA6, NDUFA2, NDUFA6, NDUFA8, NDUFB1, NDUFB4, NDUFS2, NDUFV1, NFE2L2, NME2, NPEPPS, NPM1, NR2C2AP, NUTM2A, OR10A4, OR1D5, OR1E2, OR4C46, OR4D2, OR4K1,
OR4N2, OR7G2, OR9G1, OST4, PARL, PARS2, PDCD6IP, PDE12, PEF1, PIAS1, PIGH, PIGS, PIK3CA, PIK3R4, PNKP, POLQ, POM121, PPA2, PPIH, PPM1D, PPM1G, PRCC, PRDM10, PRDX1, PRORP,
PSME3, PSMG1, PTBP1, PTCD1, PTK2, QRSL1, RAC3, RANBP1, RARS2, RCC1L, RDM1, REV3L, RHOA, RHOF, RMND5A, RNASE13, RNF168, RPL13A, RPL15, RPL21, RPL23A, RPL35A, RPL36A, RPL6, RPL7L1,
RPS10, RPS2, RPSA, RRN3, RTRAF, SACK1D, SAMD4B, SEC62, SELENOT, SHC1, SIGLEC11, SINHCAF, SLC25A38, SLC25A5, SLC2A1, SLC30A9, SLC31A1, SLC33A1, SLC38A2, SMG1, SNRPD3, SPIC, SPRR1B, ST3GAL1, STRIP1,
STT3A, SUMO2, TACC3, TADA2A, TADA3, TAF1D, TAFAZZIN, TAPT1, TBC1D28, TCERG1, TEAD1, TEKT4, TFAP4, THAP5, THRAP3, TIMM8A, TIPARP, TKT, TMEM11, TMEM242, TMSB10, TNFRSF8, TNPO1, TNS3, TOMM70,
TPM2, TRAF7, TRIM61, TRIT1, TRMT10C, TSC22D2, TSLIG3B, TSPYL5, TSR3, TSSK4, TUBB4B, TUBE1, TUBG2, TWF1, UBB, UBE2S, UBE2Z, UBIAD1, UQCR10, USE1, UXS1, VPS45, VTI1B, WAPL, WARS2,
WASHC2C, WDR36, WDR4, WDR44, WDR70, WWTR1, XRCC2, YEATS2, YME1L1, YPEL1, YWHAZ, ZACN, ZC3H13, ZFAND5, ZFR, ZNF143, ZNF511, ZNF705B, ZNF91, ZNRD2, ZZZ3
